microRNA set: SMYD5
Species: Homo sapiens
Database: miEAA, NPInter mature

microRNAs (89):
- hsa-miR-106a-3p
- hsa-miR-106b-3p
- hsa-miR-1236-3p
- hsa-miR-125b-5p
- hsa-miR-1278
- hsa-miR-1299
- hsa-miR-1302
- hsa-miR-130a-3p
- hsa-miR-130b-3p
- hsa-miR-142-3p
- hsa-miR-148b-3p
- hsa-miR-152-3p
- hsa-miR-15a-3p
- hsa-miR-15b-3p
- hsa-miR-16-1-3p
- hsa-miR-1825
- hsa-miR-18a-3p
- hsa-miR-18b-5p
- hsa-miR-195-3p
- hsa-miR-1972
- hsa-miR-1976
- hsa-miR-20a-3p
- hsa-miR-20b-3p
- hsa-miR-21-3p
- hsa-miR-2278
- hsa-miR-23a-3p
- hsa-miR-23b-3p
- hsa-miR-24-2-5p
- hsa-miR-301a-3p
- hsa-miR-301b-3p
- hsa-miR-302a-3p
- hsa-miR-302b-3p
- hsa-miR-302c-3p
- hsa-miR-302d-3p
- hsa-miR-302e
- hsa-miR-3064-3p
- hsa-miR-3118
- hsa-miR-3121-3p
- hsa-miR-3122
- hsa-miR-3155a
- hsa-miR-3173-3p
- hsa-miR-3183
- hsa-miR-320b
- hsa-miR-320c
- hsa-miR-320d
- hsa-miR-33a-3p
- hsa-miR-33b-3p
- hsa-miR-3666
- hsa-miR-372-3p
- hsa-miR-373-3p
- hsa-miR-382-3p
- hsa-miR-424-3p
- hsa-miR-4253
- hsa-miR-4289
- hsa-miR-4295
- hsa-miR-4298
- hsa-miR-4303
- hsa-miR-4429
- hsa-miR-454-3p
- hsa-miR-484
- hsa-miR-488-3p
- hsa-miR-491-3p
- hsa-miR-497-3p
- hsa-miR-508-3p
- hsa-miR-512-3p
- hsa-miR-513a-3p
- hsa-miR-516b-3p
- hsa-miR-518c-3p
- hsa-miR-519d-3p
- hsa-miR-520a-3p
- hsa-miR-520a-5p
- hsa-miR-520b-3p
- hsa-miR-520c-3p
- hsa-miR-520d-5p
- hsa-miR-520e-3p
- hsa-miR-525-3p
- hsa-miR-526b-3p
- hsa-miR-5590-3p
- hsa-miR-590-3p
- hsa-miR-593-3p
- hsa-miR-629-3p
- hsa-miR-670-5p
- hsa-miR-6838-5p
- hsa-miR-873-5p
- hsa-miR-875-3p
- hsa-miR-877-3p
- hsa-miR-889-3p
- hsa-miR-92a-2-5p
- hsa-miR-93-3p
